Organism: Homo sapiens
Source: Harmonizome dataset DISEASES Text-mining Gene-Disease Association Evidence Scores
Set type: disease
Association: gene-disease associations from automated text-mining of biomedical literature
Measurement: association by text-mining

Genes (22):
ACOT7, THBS2, CEACAM1, THRB, PCNA, MITF, AGO2, CADM1, SPARC, KIT, CCND2, TARDBP, THBS1, PTER, MKI67, ZHX2, DRD2, MMP9, PLAU, CSN1S1, BIRC5, CD68

Gene set: posterior uveal melanoma
